# carbohydrate metabolic process

Organism: Xenopus tropicalis
Source: Gene Ontology annotations
Aspect: biological process
Evidence codes: IBA biological aspect of ancestor; IEA electronic annotation; ISS sequence or structural similarity

The chemical reactions and pathways involving carbohydrates, any of a group of organic compounds based of the general formula Cx(H2O)y.

Genes annotated directly (1):
- cs (citrate synthase): acts upstream of or within, ISS | involved in, IBA

Genes annotated directly: acts upstream of or within, IEA (140):
abo abo.2 abo.3 abo.4 adpgk adpgkl agl b4galt1 b4galt1.2 b4galt1l b4galt2 b4galt3 b4galt3l1 b4galt3l2 b4galt4 b4galt5 b4galt6 b4galt7 casd1 chia chid1 chit1 chst1 chst1l chst2
chst3 chst4 chst5 chst6 chst7 ctbs edem1 edem2 edem3 fbp1 fbp1l fbp2 fggy fuca1 fuca2 fut1 fut2 gaa galk2 galm ganab ganc gba2 gba3 gbe1
gck gk gk5 gla glb1 glb1l glb1l2 gnpda1 gnpda2 gpd1 gpd1l gusb h6pd hexb hexd hexdl hk1 hk3 hkdc1 hkdc1l hyal1 hyal2 hyal4 idnk idua
kl klb lancl1 lancl2 lancl3 lct.2 lctl LOC100485534 LOC100487812 LOC100488200 LOC100491571 LOC100491742 LOC100491908 LOC100492744 LOC100492907 LOC100492955 LOC100494358 LOC100494478 LOC100497569 LOC101732858 LOC101734865 LOC105947067 LOC108645448 LOC116406760 LOC116410429
man1a1 man1a2 man1b1 man1c1 man2a1 man2a2 man2b1 man2b2 man2c1 manba MGC147226 mogs mpi myorg naga parg pgls pgm1 pgm2 pgm2l1 pgm3 phka1 phkb pygb pygl
pygm renbp sdk2 shpk si slc3a1 slc3a2 spam1 spata20 taldo1 treh XB5763442 XB5992952 xylb ydjc

Genes annotated directly: acts upstream of or within, IEA | involved in, IBA (5):
pgm5 amy2b rpe pgghg amy2a

Genes annotated directly: involved in, IBA (5):
- b3gat1 (beta-1,3-glucuronyltransferase 1)
- b3gat1l (beta-1,3-glucuronyltransferase 1 like)
- b3gat2 (beta-1,3-glucuronyltransferase 2)
- b3gat3 (beta-1,3-glucuronyltransferase 3)
- siae (sialic acid acetylesterase)

Further genes annotated to more specific terms (113):
st6galnac3, chst10, galt, st8sia2, eno4, ins, neu1, otogl, dcxr, pklr, g6pc1.2, chst9l.4, LOC100493823, mgat2l, wdr45, pgk1, LOC105948139, atg12, aldoc, zbtb40, ppargc1a, khk, atg2a, neu4, chst15,
phkg1, wipi1, st6galnac1, LOC116406747, st8sia5, ugp2, gyg1, pfkp, pfkfb1, rgn, pck1, gyg2, dhdhl, chst11, g6pc3, pfkfb3, tpi1, gys2, has2, st6galnac4, tkfc, atg2b, mgat2, wipi2, gale,
bpgm, st8sia1, rbks, st6galnac5, has1, otog, pmm2, pfkm, st6galnac6, st8sia4, b3galt1, st8sia3, LOC101733882, pmm1, epm2a, mpdu1, g6pc1.3, phkg2, pgam1, pck2, lct, tfap2b, neu3.3, rpia, galk1,
stbd1, uxs1, neu3.2, gapdh, vax2, pc, aldoa, eno1, atg3, pgp, LOC100497654, wdr45b, neu3, eno3, chst8, aldob, sord, pfkfb4, chst13, g6pd, otogl2, pfkfb2, nans, rb1cc1, enosf1,
chst12, gys1, st8sia6, gdpgp1, pgam2, chst14, g6pc1, ppp1r3c, has-rs, phka2l, pkm, chst9l, gpi

Identifier: GO:0005975
Synonyms: carbohydrate metabolism
Parent terms: is a primary metabolic process
Child terms with annotated genes: polysaccharide metabolic process (35); monosaccharide metabolic process (71); hexitol metabolic process (1); glycerol metabolic process (7); oligosaccharide metabolic process (29); carbohydrate biosynthetic process (49); carbohydrate catabolic process (65); carbohydrate phosphorylation (3)
